Gm3345
Mus musculus, miEAA, NPInter mature

microRNAs (6):
mmu-miR-1224-5p, mmu-miR-138-5p, mmu-miR-186-5p, mmu-miR-361-5p, mmu-miR-379-5p, mmu-miR-431-5p
